Disease: isolated growth hormone deficiency type IB
Species: Homo sapiens
Database: GenCC gene-disease validity submissions
Identifier: MONDO:0013006

Genes (2):
- GHRHR (growth hormone releasing hormone receptor): definitive (autosomal recessive, Laboratory for Molecular Medicine)
- GH1 (growth hormone 1): supportive (autosomal recessive, Orphanet) PMID:19762173 PMID:22139958
